MCM4
Homo sapiens, Harmonizome dataset Pathway Commons Protein-Protein Interactions

minichromosome maintenance complex component 4. The protein encoded by this gene is one of the highly conserved mini-chromosome maintenance proteins (MCM) that are essential for the initiation of eukaryotic genome replication. The hexameric protein complex formed by MCM proteins is a key component of the pre-replication complex (pre_RC) and may be involved in the formation of replication forks and in the recruitment of other DNA replication related proteins. The MCM complex consisting of this protein and MCM2, 6 and 7 proteins possesses DNA helicase activity, and may act as a DNA unwinding enzyme. The phosphorylation of this protein by CDC2 kinase reduces the DNA helicase activity and chromatin binding of the MCM complex. This gene is mapped to a region on the chromosome 8 head-to-head next to the PRKDC/DNA-PK, a DNA-activated protein kinase involved in the repair of DNA double-strand breaks. Alternatively spliced transcript variants encoding the same protein have been reported. [provided by RefSeq, Jul 2008] (NCBI Entrez Gene Database, 4173)

Link: http://www.ncbi.nlm.nih.gov/gene/4173
Set type: interacting protein
Association: protein-protein associations from low-throughput or high-throughput protein-protein interaction data
Measurement: association by data aggregation

Genes (1462):
CLEC11A MCM7 TAF2 RPS3A FASTKD2 FLNB JUP ARAF SNTB2 FKBP14 TTC7A KANK2 ADAMTSL4 PSMD1 QARS AP2A1 PSMD2 EEF1G ITGB1 CACNA1G RNF4 HNRNPA2B1 PSMD3 HSPA9 MATR3
AGO2 DYNLRB1 PFKL IPO7 TRAP1 OSBPL3 RPS12 PADI2 ACTN3 PDHA1 KPNA3 ZNF106 NUDC SLC2A1 CWC22 HSD17B4 PSMA3 BAHCC1 NRDC VDAC2 MCMBP CALCOCO2 KALRN STAT5B M6PR
CARD9 EP300 SRP68 RAD50 DBF4 RPL13A ACTN1 MYO1D ZC3H18 UBTF INPPL1 UTP18 TEDC1 GMPS TLN1 SUN2 PLOD2 KIFBP RPL36 HNRNPH1 ACLY SIPA1L1 POLR2B AJAP1 AK2
CDK5RAP2 PABPC1 GNA13 PPA1 CORO1C RPL14 STRAP TUBA4A RPS23 ZNF185 DDX5 PDCD6 NCOR1 MAP3K7 NCSTN H1-3 SRI ALDH1L2 MRPS7 ATP6V1A CYFIP2 PALD1 NUCLEOLIN SF3B2 DDX6
RPS29 CAT MRPL19 COPB2 NSF SND1 ATP2A1 EEF1D CDC45 CAP1 QKI PPP2R3B PLAA NAE1 IARS1 FBXW4 GNAI3 EIF4A2 PRPF6 SHMT2 CSNK2B EPC1 EIF2S1 LRRC8C HOXA10
SPATS2L MDM2 ATP6V1B2 GNB1 PDHA2 OBSCN GALK1 KRT16 ERP44 MUC3A EIF3D CDK11A DECR1 DPYSL2 ZNHIT6 DHX15 RPS6KA3 NUDT21 PPP2CA ATP2B3 ABCA9 CLTC RPS26 PNPLA2 AGPAT5
PSPC1 ASF1A KLC1 DDX1 LIMS1 MYO1C SNRNP200 SERPINB8 KIF5C CARS1 PCBP1 PSMD14 CYRIA EIF4B RPL8 MCM3 CHMP4B RTRAF SCN1A ZNRD2 PPIL1 RBM19 PFN1 KRT19 CLSTN1
WDFY3 PPP1CC ZCCHC8 PDIA6 ATP2B4 MRPS35 ALPK3 GTPBP10 MAPRE1 BRWD1 RGS7 CTNNB1 CYRIB CLTA TUBAL3 NCAPG PPIG ATR PI4KA RPL30 PSMA6 POLA2 TMPRSS11A EIF4G3 HSP90B1
MRGBP SUPT16H TUBB3 RAD21 TMEM214 RPS17 RPL4 CDK4 RPL35 CNOT1 ABCB1 CAMK2D RAB11FIP5 E2F3 PABPN1 TMEM131L HP1BP3 LIMD1 CUL4A NUP205 SOX15 ILK TCP1 TRMT112 ANXA1
MAP7D1 SNAP29 POLR2D PCBP2 DDB1 AP3B1 RADX POLG RPL6 YBX1 FXR1 ABLIM3 HNRNPA3 LRRC40 GART PSMC1 DTX3L SMC6 POLE PPP2R2A APRT HSPA5 SNU13 NAPA CAPNS1
MRPS14 CSNK1A1L RPL10A ANXA2 GRK2 H1-2 RPL26 CLGN PRDX2 FAF2 PRRC2A ZNF207 MRPS2 PTPN23 SMYD4 FZR1 ZC3H11A C19orf53 SRSF1 IDH3A TNPO2 ETV3 RAVER1 RSRC2 LRRC59
PHB1 MAP4 USP15 NAT10 USP36 TLX2 ALDOA HSP90AA2P FAM117B CHAF1B CUL1 CROCC H1-10 ACTN2 HDLBP ILF3 GNAL PIK3R2 SSBP1 PPA2 ACTN4 CDC37L1 AGO1 ACP1 SF3B1
LCP1 INTS12 ALDH18A1 DACT1 EPN1 DNM1L DYNC1H1 HSP90AB1 RACK1 TALDO1 PTCD3 AARS1 RBM3 RAB5C RAC1 AP2B1 ST6GALNAC6 POLA1 SCAMP3 GARS1 CHAMP1 HMGB2 NPTX2 POLR1A FKBP5
EBNA1BP2 CAPN1 PPP1CB ARCN1 RPA1 EIF3K CHORDC1 CUL2 FANCM ATM PRKACA EIF3H MRPS9 PRPF4 PRPF19 HSPA8 ABRA ATP6V1H TNFRSF18 HIP1R COLGALT1 CYFIP1 RPL5 ESYT1 CSTF1
SIN3A GFPT1 DAP3 SDCBP RPA2 RPL28 RIMS2 HLTF CAVIN1 DNAJB6 ETF1 DDX56 PRKCD NEK9 PTGES3 SETX RPL31 TBL2 HSPD1 RNF169 OPHN1 DHCR24 RCC2 HNRNPA0 FMR1
SUGT1 ACOT8 DDX42 AHNAK2 RPS18 MTDH RPL11 DNAJB12 RPS6 SLC1A3 CD2AP GSTP1 MSH2 MIF PPP1CA KDM4A TRIM28 BCLAF1 HSP90AA1 ATP2B1 CACYBP KIF2C DNMT1 RPN1 ILF2
POLR1C APOE RTCB DHX9 RPS2 POLR2H RPL27 PAICS CAD CHERP PMVK FAR1 HNRNPH3 UPF1 TXN NDUFS3 MYH10 AP2M1 LYN HNRNPU MDH2 ASF1B TDRD5 LARP7 SMARCB1
MARS1 VAPA H1-4 MIDEAS GTF2B RPS16 PRKAG1 PSMC4 LMNA APEX1 POLR2A KIF12 COPA MAP3K5 CCT3 PRPF8 CCT5 FUBP1 PRRC2C KIF5A IKBKG ARG1 ORC2 DDX21 MAP3K1
ANKMY2 RPL36A NSUN2 RPL29 CHD4 NOA1 SUB1 GNA12 SH3RF1 ARF5 UBA1 MCM5 GNAT3 MUC5AC RPL27A EMD POLR2C BABAM2 PRG4 TP53 SCYL1 PYCR2 HSD17B10 MGME1 CAPZB
NPM1 TUFM EPS15 XKRX UBE2N SDF4 MCM6 SYK OLA1 MCM8 ZNF586 CRYBG1 PSMD12 ERLIN1 ORC5 USP10 MEMO1 RARS2 ANLN ATP1A1 EXOSC5 RPL22 DARS1 VCP LYPLA2
OPLAH OTUD4 KIAA0319 HK1 GNAI2 FIP1L1 SF3A3 NCKAP1L TYSND1 STIP1 BZW2 TFRC PPP2CB DNAJA2 POP4 DOCK7 RNH1 SUCLG1 DUT HSPA1B LARS1 SEC24C BRCC3 DENND3 PSMC6
TRIP13 GTF2I CUL3 CSE1L ZNF354B UBE2M ZBTB33 ORC4 SERBP1 ESYT2 DAZAP1 PSMA5 TNS2 H2BC21 EIF3A DDX23 ATP1A2 SLC3A2 TMEM109 PRKAR1B RUVBL1 ARRB2 ANP32B PHF6 IDH1
PPAN MORF4L2 EXOSC1 PHGDH CCNA2 FECH TDG RALGAPA1 UBAP2L EIF3F MED1 RPS6KA2 GATAD2B LARP4 STON2 LYPLA1 PKP2 ORC3 IST1 MSN YWHAB IL16 RFC5 MAX KRT18
NIBAN1 HK2 USP19 FN1 ATP5F1B LRP1B PCM1 MCC ATP1A3 FOXC2 AIFM1 MRPS18C SFPQ TUBB4B ESD TONSL BUB3 IKBKB SNRPA1 SMTN GNAS IFI16 SNRPD2 LIG4 CAPZA1
RPS3 OTULINL EPRS1 LMNB2 PSMC5 ITGA5 FRMD6 GTF3C2 TPR UBE3C KCNG3 UQCRFS1 RPS10 ARAP1 ADD3 IRF2BPL U2AF2 RPL35A SIPA1L3 FERMT3 EEF1E1 TAGLN2 HBG1 NOP56 ALDH2
SEC31A USP14 ZMPSTE24 SBNO2 FDFT1 TRAK1 RBM10 OGDH PPIL4 H1-1 CDT1 U2AF1 ORC1 CDK2 SDAD1 ANAPC2 CRKL DNAJC9 HNRNPUL2 SYNE1 HNRNPD RBM14 LSR TUBB6 IQGAP1
CCAR1 RPRD2 PSMB6 ACTG1 SRSF2 L3MBTL1 ATXN2L CDC42EP1 PELO ASPH LCN12 CDC26 NUSAP1 MDN1 RPS13 YTHDF2 DIRAS2 SLC25A13 CORO7 G3BP2 ATRIP FLNA KRT6A CSMD2 SMARCA5
EDC4 CBL TYMS SNX19 PPIP5K2 FOSL2 NPC1L1 RPL7A PIN1 RRM1 EFTUD2 ATP4A PPT1 RPL18 RPL7 NUP98 HNRNPAB MYO1E ATXN10 PML RAE1 MACROH2A1 SNRPD1 POLE2 ZYX
RPS9 YWHAG KMT2A RECQL IDH2 COPG2 STOM DUSP15 H2BC14 EIF3B PNPLA6 DKC1 CYP2U1 VIM NEDD8 LIMA1 MCF2L2 KRT1 GNAO1 H4C6 PLEC VCL HPSE ATG7 ATP6V1D
COPE TUBB1 DIP2B TRAPPC3 AURKB CTNND1 SPATA31H1 YAF2 PSME3 CAVIN3 TSLIG3B NAIP CPSF1 ZNF541 PTBP3 TECR NDUFA2 MBNL1 CAND1 FNIP1 DIS3 CFAP91 POLE3 ERCC4 ASNS
ZNF740 RAG1 USP7 CSNK1A1 NUP88 SLC7A5 CHTF18 CAP2 ABCE1 ING5 LSM3 ELAVL1 AIMP1 SHE PIAS2 ABCD1 EIF4A1 PFDN2 CDK1 HNRNPA1 EIF3L SMG6 ABRAXAS2 VCAM1 PLIN3
SF1 PABPC4 NR3C1 CTBP1 SQOR CPT1A RAP1B DNAH8 RBBP4 SUCLA2 PPP2R1A PSMA4 HSP90AA4P ATP5PO RB1 SNX3 TIAL1 UBA7 TSR1 ERBIN NACA ANKRD17 CNTN5 MTRF1 PHB2
NFIL3 KEAP1 LMNB1 TUBA1A EEF1B2 BPTF SNRNP70 CDK9 CTSH KCTD12 LPCAT1 PES1 ST6GAL2 SUCLG2 WDR77 CDC7 YWHAZ CBFB MARVELD2 PDS5B RUVBL2 SLC25A3 ETV6 RPS7 SDHB
KPNA2 RPP30 GRB2 MYL12B MIB1 SRSF6 MTHFD1 SEC61B KRT9 UBL5 TAF15 ARHGEF6 BUB1 PLOD1 RPS4X COPG1 HNRNPR AGFG1 TEX2 COPB1 TIMM50 H2AC4 CEP170 H2BC13 NOMO2
FASN RPL32 TTC9C EXOSC4 PSMC3 PNP FRMPD4 EP400 MIOS VPS35 PGD ANKHD1 CALD1 NAA15 RBFA DDX39B ITGA4 ALYREF TTLL12 POLR3A SARS1 HNRNPC SMCHD1 RPS5 RUNX1
ACO2 CUL5 RPL12 RPLP0 GLRX3 DDX17 LDHA MYO18A PSMD13 NASP RARS1 ARID5B FARSB HNRNPK IGF2R LIG3 ZC3H7B EEF1A2 RSL1D1 SRSF4 CNOT3 STAT3 SLC1A5 UBA2 SART3
SLC25A24 XYLT1 CTPS1 MYL6 CHI3L1 ADAMTS20 HACD3 POLD1 AP1B1 DYNC1I2 RBM26 CARM1 EHHADH CHCHD3 LONP1 NONO XPO7 RBM27 SF3B3 ADK KHDRBS1 SFXN3 MMS22L RPL13 EIF4G2
VTA1 ZC3HAV1 SUMO1 PTK2B TARS1 ILKAP PRKACB CDC5L PLS1 BEND3 DYRK1B U2SURP HNRNPL EIF4H HARS1 RRP1B IPO9 HNRNPM CILK1 H3-3A SF3B4 AP4B1 LBX2 DENND6B IQSEC1
RAC2 IPO8 USP39 USP48 GNB1L DRG1 XRCC6 MRPL11 GEMIN5 CENPV MRPS27 MORF4L1 RPS21 SCRIB PAFAH1B3 MCM9 RAN LBR ADNP IMMT DYNC1LI2 CLUH S100A8 MRPL43 ACACB
FBL ARHGEF4 MOGS MCM2 CTSB CPSF6 CKAP5 CHUK CCDC6 SEPTIN9 TENM2 MRTFA MATN4 RPS6KA1 SMARCC1 SRPRB CCT2 MRPL14 SPTBN1 COL17A1 PDCD2 TNPO1 RBFOX2 CBX3 CCT6A
SMARCA4 FUS PTPN11 DCAF4 EIF6 GRK3 XPO5 ACSM3 PYGL GLMN COASY NOP2 PARP1 SNRPD3 RPS11 CDC42 ARHGEF2 CFL1 C1QBP CTR9 SURF4 RPS20 RPS25 MAST4 GFPT2
ACACA ATP5ME APEH THRAP3 SDHA NUP214 HBZ H2AZ1 PSMD6 GAPDH RRM2 SERPINH1 PLA2G4A PTBP1 CIRBP RAP2B RPS15A DBR1 DLST NAA38 CCM2L PRDX3 ALAD AKR7A2 NOP53
IL1B MAGI1 FBXO46 INSM1 PPIH SH3BP1 RNF168 KPNB1 NOMO1 YLPM1 LGALS1 SEC23B ATP2A2 PPP1R12A TTC4 GTF3C4 XPOT POLR3C THOC2 ITGB2 AGPAT1 PSMA1 PRR4 AP2S1 CSDE1
BUD13 PRPF31 LGALS7B RBM4 SCML2 WASHC5 ORC6 C4A PYCR1 FSCN1 GSTK1 ATAD3C KARS1 DDX51 KTN1 PITX2 DDX18 HBA2 SEPTIN11 SLC25A12 POLR1G AFG3L2 QPCTL PUM1 UBA52
IGHG1 HBE1 TOX4 LANCL1 CKAP4 UCK2 CHMP2A MYH9 MYO1F TRIP12 EEF1A1 SGO2 ATL3 TRPM1 SSRP1 CTTN ACTC1 RPS24 SNW1 MED12L CSTF3 SEPTIN7 KIF3A RPS27L RPL23A
XPO1 AHNAK MYBBP1A PSMA7 PDCD10 LUZP1 NELFB EIF2A BOLA2 MSI2 H1-5 ATP5F1C FKBP8 SUMO3 TCERG1 NPR1 EIF3C XRCC5 CTNNA1 CTPS2 DOK1 STXBP2 TRABD2A RPL26L1 H3-4
SRM HUWE1 SCFD2 CNOT4 RBM42 HSP90AB4P TMPO TUBB8 HADHB ELMO2 HEATR1 KRT2 RAB10 ZBTB18 EXOSC9 POLK MRPS23 DCTN2 ATP1A4 NCKAP1 PSIP1 ARHGEF7 CPSF2 DDX24 HSP90AB2P
AFDN BABAM1 STT3B KIF20B SAMD9L MACROD1 ELFN1 AKAP9 HMGB1 FAM120A MYL4 ZBTB40 VDAC1 BRD10 CNOT11 JUN FLCN UBR4 ATAD3A NCOR2 ITGAL JCAD RBM39 ATP5F1A ECPAS
MAGEB10 TUBB4A ERGIC3 RPL10 ATP2A3 SLC25A5 RPS8 PIAS1 PSMD11 CDC37 SIRT7 STMN1 VAMP8 PDHB NAV3 ATAD1 CTSD PPIA RFC2 PRMT5 LPCAT2 CEP55 PDCD6IP HSPE1 PLOD3
IGF2BP1 EXOC5 SHANK2 ZZEF1 ARID4B AHCY RFX7 ZFHX3 PKM PFKP ARHGAP4 CNOT10 UBC SMC3 XRN2 FASTKD1 RPL23 SLIRP NQO1 GCN1 LDHB CAPRIN1 OGDHL RPL21 SRP14
ALG3 RRP12 EIF3M MFHAS1 G3BP1 ERLIN2 FBXO38 FUBP3 CCT7 CDKN1B MAP1A POLR3D BICRA TPP1 MTA2 UBE2NL GPR158 PLEKHH1 PRR11 PCNA CYCS WDR43 DIAPH1 EMG1 RPS14
ENO1 RPS19 VARS1 CPSF7 MYC SCCPDH AIFM2 LMAN2 TOP1 EIF3G RCC1 PKP3 ARPC3 RNPEP PPM1G PRKDC HCFC2 PRMT1 HNRNPDL POLR2E PCMT1 CNBP MACF1 FLOT1 RALY
ARPC4 NDUFS1 MRPS28 KLF10 RBMX RPL24 DOCK8 EIF4E PABPC3 DHX58 SYNCRIP NUP93 CUL4B HIRA MCTP2 S100A7 HAT1 TUBB EIF4G1 EIF3I AKAP1 WIPF1 PSMB1 FZD10 DNAJA3
RPSA EWSR1 XPO4 GTPBP4 WRNIP1 IPO5 CYBA MRPS18B YWHAH ARF1 DAXX GOLGA1 DYNC1LI1 DNAJC7 PHF20 NUDCD3 KIF5B SNRPF RPL38 CDV3 PRIM1 SEC63 DDX3X DPM1 PSMD7
PWP2 IFT122 TARDBP ARFGAP1 H2BC11 LZTS2 KIFC1 IGF2BP2 BAG6 HSPB1 DDOST S100A10 FKBP4 CAMK2G MRPS31 RPL17 YWHAE SGPL1 EIF3E HEATR3 RPS28 CDKN1A PPP1R10 ZWILCH LARP1
UBD LRPPRC CCT8 SRP9 CCT4 MRPS34 ATP2B2 CSF1 SART1 BICD2 ANKZF1 AHSA1 DNM1 NTPCR TNR ACAT1 HOXB5 HDAC5 MRTO4 ZNF703 RFC4 IMPDH2 DNAJA1 SRPRA NUP210
RBBP7 CLIC1 KRT10 UQCRC2 RPS27 VASP CELF1 PREX2 SEC11C AGK PRDX1 PDLIM4 SACS XRCC4 SLC25A10 PLS3 TOMM34 RPL19 KRT8 POLDIP3 DDX47 RPL3 TRIM29 LAD1 MAPK1
HNRNPF PRDX6 LOX TFAM CAPN2 HADHA MRE11 CCNA1 MTREX KHSRP TRRAP PRPF3 ARL2 NUP188 CANX IKBIP GSK3B EEF2 DNM3 DNM2 ACTG2 TPH1 EGLN1 PRIM2 BYSL
TIA1 DIMT1 SF3A1 PSMB2 RUNX2 H2AX SUMO2 DHCR7 NRF1 HBG2 ABCA1 GABRR1
